gibberellic acid homeostasis
Arabidopsis thaliana, Gene Ontology annotations

Any biological process involved in the maintenance of an internal steady state of gibberellic acid; may involve transport, biosynthesis, catabolism or conjugation.

Identifier: GO:0010336
Parent terms: is a lipid homeostasis
Aspect: biological process
Evidence codes: IDA direct assay; IEA electronic annotation; IMP mutant phenotype

Genes annotated directly (8):
- AT1G68570 (Major facilitator superfamily protein): acts upstream of or within, IMP PMID:27139299
- CYTC-1 (CYTOCHROME C-1): acts upstream of or within, IMP PMID:29385297 | involved in, IEA
- CYTC-2 (cytochrome c-2): acts upstream of or within, IMP PMID:29385297 | involved in, IEA
- EMB3006 (embryo defective 3006): acts upstream of or within, IMP PMID:34850467
- GA2OX8 (gibberellin 2-oxidase 8): involved in, IEA
- GAI (GRAS family transcription factor family protein): involved in, IDA PMID:25035403
- IDD2 (indeterminate(ID)-domain 2): involved in, IDA PMID:25035403
- WSIP2 (WUS-interacting protein 2): involved in, IDA PMID:25035403
